# Monkeypox virus Zaire-96-I-16 phospholipase-D-like protein (gene: C4L)

Organism: Homo sapiens
Source: Enrichr library Virus-Host PPI P-HIPSTer 2020
Set type: human proteins that interact, or are predicted to interact, with a virus or viral protein
Resource: http://phipster.org/

Genes (10):
SACK1F, BAG3, ATM, ESR1, GRB2, RB1, RBL2, SRC, STAT1, PFAS
